Transcription factor: PRDM10 (PR/SET domain 10)
Species: Homo sapiens
Database: ChEA3 tissue library, ovary
Content: genes co-expressed with the factor in samples of this tissue

Co-expressed genes (300):
SYT9, DPF3, SLC38A11, FAM90A17, RP11-2H8.3, RP11-548K12.2, CEP164P1, OR52L1, KY, ADAM20, GYS2, OR7E41P, ACACB, GOLGA6L10, RP11-119H12.1, AC017035.2, PTGES3P1, CTD-2651B20.4, HMGB1P26, YRDCP1, CRHR2, AC005795.1, PZP, AC098817.5, KLHL3,
NANOGP4, IL18RAP, TMEM131L, AC115617.2, RPLP1P13, TMPRSS9, INSYN2B, SHLD2P2, AC018865.5, ANKRD55, PRR13P5, KPRP, HMGB3P2, RP5-1059H15.1, AC096664.2, TTC36, TEKT4P2, AZGP1P2, CCDC83, USP17L20, CCNG1P1, SUPT20HL2, UGT1A2P, Z95114.7, RP11-43P8.2,
UBE2V2P3, OR8K4P, RP11-549B18.3, CCT8P1, SDHCP4, CTD-2207L17.1, OR13Z1P, CFHR4, VDAC2P1, GBA3, PA2G4P2, DPEP2, LGALS9DP, GCKR, CEP85L, ARHGAP42P2, GDPD4, AC098824.6, AC007325.1, RGN, AL135787.1, HNRNPA3P10, RP11-340I6.5, RP11-340I6.6, ZNF697,
RP11-51L5.5, CTD-2370N5.3, SMPDL3A, RP11-472F14.4, ADAM24P, C5, NSFP1, NPM1P19, KRT18P8, AC002519.6, CDK2AP2P2, KARS1P1, DUX4L35, PDLIM1P4, DHX40P1, AKR1C8, SPATA17, PLGLB1, XXBAC-B476C20.11, GUCY2GP, AC138969.4, MASP1, FCHSD1, PTMAP5, RAD52,
RP11-576C12.1, CAGE1, ZC3H13, TRGV8, GKAP1, RP11-347H15.2, HERC2, PTGIR, LRP4, ZSCAN25, SNHG33, MGRN1, PON1, YRDCP2, SERPINC1, RP11-495P10.10, CLSTN3, FMO3, NDUFB4P2, AL078584.1, RPTOR, MOGAT1, TPM3P2, CFHR5, GOLIM4,
FABP1, ZBTB45P1, CYP2B7P, BCL2L10, CYP4F2, GOLGA6C, SHBG, ZCCHC4, FBXW11P1, SERPINA7, BICD2, KRR1P1, KLKB1, PREX1, ALK, RPL21P5, ABCB11, FAT4, STAB2, ANKRD53, SMUG1P1, F10, ZNF467, SLCO4C1, PIP4K2B,
MBL1P, FLG2, H4C16, NEURL4, CHMP4BP1, SRSF11, MAP1A, RP11-1267H10.2, TRIM46, AC092881.1, ADAM18, AGGF1, HTR4, DLEC1, G6PC1, CYP2C8, ABCB4, HSPA8P4, AFM, RP11-1277A3.2, NTN3, RP11-506H20.2, LIMK2, TJAP1, PAH,
ADH6, UGT2B27P, LCN8, SLC39A6, PGAP3, AKT1, OR51A2, ACVR1B, KCTD9P4, TLNRD1, DDX50P1, IGHMBP2, CUX2, ACOT12, ZNF540, DTX1, FNTB, IGKV1-13, AGTR1, CTC1, CD300C, TMC3, PLG, LRRC37A14P, F9,
SLC6A1, ARAP1, HNRNPA1P66, SLC13A4, VWC2L, TNN, ADAMTSL2, PLGLA, UPB1, C8B, IGKV1-8, ZIC4, LY75-CD302, LRPAP1, GLYATL1, CXXC1, RGS13, TENM2, IFT54, OR56A4, DIS3L2, MIB2, IWS1, RXRA, UBAP2L,
RSL24D1P1, PHB1P8, CYP4F27P, ARHGAP25, CKS1BP6, RP11-512F24.1, ORM2, SLC31A1P1, CLIP3, DPYS, CRMP1, AMT, SLCO1B1, APCS, SNX31, KBTBD7, C8A, INTS1, RP11-674I16.1, ACAD11, ANKRD50, GPR132, APOA2, OR2K2, POU6F2,
KCNJ5, SYNGAP1, CIBAR1P2, ZNF8-ERVK3-1, GLUD1P2, GLI2, RP4-635A23.4, SCAP, ADRA2C, GLDCP1, MTCO3P40, RP11-181C21.4, NUCLEOLIN, FGFRL1, RP5-1099C19.2, DOCK3, TUBBP10, PMS2P9, BEST3, ALG1L8P, NOTCH1, GTF2IP20, SULT2A1, PPP1R27, OR51A4,
CH17-5A7.1, YLPM1, EFEMP2, GOLGA6A, DSPP, CD248, NELL1, HNRNPCL1, SH3RF3, DMGDH, PEX12P1, ZBTB12, AMBRA1, GPR75, CYP3A4, WDR24, VIRMA, PCDHA9, SLC26A1, PNPLA7, FBXW7, RPL6P30, SNX19P2, MATN4, NEK1
